Organism: Homo sapiens
Source: Harmonizome dataset Pathway Commons Protein-Protein Interactions
Set type: interacting protein
Association: protein-protein associations from low-throughput or high-throughput protein-protein interaction data
Measurement: association by data aggregation

Genes (371):
DNAJC10, EEF1A1, HNRNPU, CCT3, PRPF8, HSPD1, ADNP, HSPB1, H1-2, KRT10, HSPA6, RPS4X, TRIM21, FAS, NIPSNAP2, RAD1, HSPA7, HADHB, TGM3, NBR1, TBC1D9, CLTC, RBM39, RPL11, RASSF1,
KBTBD6, GPI, RETREG2, EWSR1, TCP1, KRT76, HNRNPA1, ENO1, DDX24, KRT14, TRA2A, TAF7, KRT16, DGAT2L7P, CACNA1B, SPTAN1, SAFB2, ULK2, SLC25A6, PPIA, UBA5, HSPA9, P3H1, GLO1, TNRC6B,
TAX1BP1, SRSF7, DDX41, LUC7L2, XRCC5, RPS3, SLC16A1, GABARAP, SNRPB, RPS8, HSPH1, CAPZB, SAMHD1, HNRNPH3, GFAP, AMPD1, THAP7, RPL8, MCM3, SNU13, CLTCL1, RBMXL2, TTN, SEC24C, LGALS3BP,
GGH, ELAVL1, KRT9, HNRNPF, CCT7, FLG2, CARM1, ATG16L2, SCOC, XPNPEP3, YBX3, HNRNPR, ATP5F1A, ILF3, DBN1, PDIA6, CSTA, DHX9, RCBTB1, DSP, FBXW11, AIFM1, HSPA1L, MAP1LC3A, PDHB,
OPTN, TIMM50, PCMT1, RIPOR1, ANKFY1, FLNB, CUL9, YLPM1, TMOD3, RB1CC1, PRDX1, KRT2, HNRNPCL1, U2AF2, RASSF3, CLTA, ULK1, IGF2BP1, SNCA, ATG2A, HSP90AB1, HNRNPAB, CCT2, EEF1B2, UBC,
SSBP1, FLNC, MAP1B, JUP, RPL22, BNIP3, RPS20, NIPSNAP1, GSTP1, RPLP2, TMA16, HUWE1, RPL4, ALDH1B1, PRKCI, PDCD6, TAF15, HSPA8, ZNF207, DOCK1, HNRNPH1, HSP90AB2P, ATG3, DYNC1LI1, SLC25A5,
PKM, SQSTM1, ANAPC1, STK3, UBB, VARS1, ADD1, DOK1, CPAP, SYNCRIP, HSPA4, NRF1, NFKB1, HNRNPK, TBC1D9B, PCNA, CTNNB1, CLINT1, MAP1LC3B2, ATG4A, HNRNPDL, PCM1, IARS1, SNRPD1, KYAT3,
TMEM160, FOXK1, GABARAPL2, KRT78, TBK1, SPTBN1, CCT6A, PHGDH, ACTBL2, RPLP0, SERBP1, BNIP3L, TXN, PDXK, SHMT1, SFPQ, WDFY3, CAD, PHB1, NEDD4, HNRNPA2B1, SNRPC, EED, RTCB, DNMT3B,
NUP210, PHB2, HNRNPM, NUDT21, KLHL12, ILF2, UBA52, BUB3, KXD1, KRT77, AHSA1, PFN1, MYBL2, KRT13, MRFAP1, RNF123, KLHL5, KRT24, HNRNPUL1, RPL12, HNRNPC, DNAJA2, HSPA4L, MIF, CORO1C,
DAP3, FAM91A1, NCOA5, ATG5, UBE2L3, DDX1, SEC23A, MAP1S, EEF1G, MTMR14, FASN, CTPS1, LRRC47, ATG13, GYS1, PPP1CC, TBC1D25, ATG10, STK4, TIAL1, ATG7, KRT71, NUP88, KRT75, TBC1D2B,
HNRNPA0, CCSER2, IPO5, SPAG9, SNRPD3, TIA1, NSMAF, DSG1, TBC1D17, PAICS, AHCY, SAFB, PRDX2, DDX3X, CASP8, BAG4, ALB, KRT1, BRD3, ATP5F1B, SIRT1, NPM1, TBC1D5, IQSEC1, WDR48,
FNIP1, DLAT, HTT, NCOA7, PRKDC, TUBA1C, TRAP1, ARFGAP1, TRIM28, PEF1, HSPA5, ATG4B, DDX17, KCNH2, MATR3, PINK1, TBC1D15, DAZAP1, TFG, AAMP, RPTN, XRCC6, KBTBD7, HNRNPD, RUVBL2,
UPF2, NEK9, GMPS, FYCO1, FUNDC1, TUBB, KRT5, C1QBP, HADHA, FUS, ACTB, MAPK15, RAP1GAP, DYNC1H1, SLC25A13, ATG16L1, RPLP1, PRDX3, GAPDH, EEF2, TUBA4A, EEF1D, NUCLEOLIN, SNRPE, RPL21,
STBD1, RASSF5, EPS8, RPL23A, TECPR2, RPS14, EEF1A2, CAV1, PTBP1, HERC2, PRKAR1A, RABGAP1, DDX5, DNAAF4, FOXK2, HSPA1B, RBMX, TUFM, HNRNPL, DBI, OFD1, MMP2, SRSF1, FLG, SMARCB1,
MAP1A, TUBB1, KEAP1, PLEC, ZNF326, RANBP2, ACTA2, SEM1, HSD17B10, NUDT1, TUBB2A, TUBB4B, HNRNPH2, SSB, MKRN1, PPP2R1A, VIM, YAE1, RPL38, HNRNPA3, SRRM2

Gene list: MAP1LC3B
microtubule-associated protein 1 light chain 3 beta. The product of this gene is a subunit of neuronal microtubule-associated MAP1A and MAP1B proteins, which are involved in microtubule assembly and important for neurogenesis. Studies on the rat homolog implicate a role for this gene in autophagy, a process that involves the bulk degradation of cytoplasmic component. [provided by RefSeq, Jul 2008] (NCBI Entrez Gene Database, 81631)
Link: http://www.ncbi.nlm.nih.gov/gene/81631
